Disease: Carney-Stratakis syndrome
Species: Mus musculus
Database: Alliance of Genome Resources disease annotations
Description: A syndrome that is characterized by the presence of multicentric paragangliomas and multifocal gastrointestinal stromal sarcoma tumors.
Identifier: DOID:0080533
Synonyms: Carney dyad; gist-paraganglioma dyad; paraganglioma and gastric stromal sarcoma; paraganglioma and gastric stromal sarcoma syndrome; paraganglioma and gastrointestinal stromal tumor
Parent terms: is a autosomal dominant disease; is a paraganglioma; is a syndrome; is a gastrointestinal stromal tumor
Evidence codes: IEA electronic annotation

Associated genes (3):
- Sdhb (succinate dehydrogenase complex, subunit B, iron sulfur (Ip)): implicated via orthology, IEA based on SDHB (Hsa)
- Sdhc (succinate dehydrogenase complex, subunit C, integral membrane protein): implicated via orthology, IEA based on SDHC (Hsa)
- Sdhd (succinate dehydrogenase complex, subunit D, integral membrane protein): implicated via orthology, IEA based on SDHD (Hsa)
